Organism: Mus musculus
Source: Alliance of Genome Resources curated wild-type expression
Aspect: anatomical structure

Genes expressed here (67):
- Prnp (prion protein): (TS23, RNA in situ) PMID:19000842; (TS23, RNA in situ)
- Dusp6 (dual specificity phosphatase 6): (TS23, RNA in situ)
- Sin3a (SIN3 transcription regulator family member A): (TS27, RNA in situ)
- Polr3k (polymerase (RNA) III (DNA directed) polypeptide K): (TS27, RNA in situ)
- Sh3rf1 (SH3 domain containing ring finger 1): (TS27, RNA in situ)
- Elavl1 (ELAV like RNA binding protein 1): (TS23, RNA in situ)
- Lhx1 (LIM homeobox protein 1): (TS23, immunohistochemistry) PMID:29449451; (TS27, RNA in situ); 2 more
- Ing4 (inhibitor of growth family, member 4): (TS27, RNA in situ)
- Sall1 (spalt like transcription factor 1): (TS23, RNA in situ)
- Klf9 (Kruppel-like transcription factor 9): (TS27, RNA in situ)
- Foxk2 (forkhead box K2): (TS27, RNA in situ)
- Etv4 (ets variant 4): (TS23, RNA in situ)
- Casp4 (caspase 4, apoptosis-related cysteine peptidase): (TS23, RNA in situ)
- Hmgb2 (high mobility group box 2): (TS27, RNA in situ)
- Sox9 (SRY (sex determining region Y)-box 9): (TS23, RNA in situ); (TS27, RNA in situ); 1 more
- Cpb2 (carboxypeptidase B2): (TS23, RNA in situ)
- Pcsk9 (proprotein convertase subtilisin/kexin type 9): (TS23, RNA in situ)
- Ano1 (anoctamin 1, calcium activated chloride channel): (TS23, RNA in situ)
- Mta1 (metastasis associated 1): (TS27, RNA in situ)
- Hey1 (hairy/enhancer-of-split related with YRPW motif 1): (TS27, RNA in situ)
- Bmp2 (bone morphogenetic protein 2): (TS23, RNA in situ)
- Cbln4 (cerebellin 4 precursor protein): (TS23, RNA in situ)
- Pax2 (paired box 2): (TS23, immunohistochemistry) PMID:29449451
- 9230104K21Rik (RIKEN cDNA 9230104K21 gene): (TS23, RNA in situ)
- Jag1 (jagged 1): (TS23, RNA in situ) PMID:18618131; (TS23, RNA in situ)
- Rnf146 (ring finger protein 146): (TS27, RNA in situ)
- Baz2a (bromodomain adjacent to zinc finger domain, 2A): (TS23, RNA in situ)
- Wfdc2 (WAP four-disulfide core domain 2): (TS23, RNA in situ)
- Irx1 (Iroquois homeobox 1): (TS26, RNA in situ) PMID:17875669; (TS23, RNA in situ)
- Dll1 (delta like canonical Notch ligand 1): (TS28, RNA in situ) PMID:21963425; (TS23, RNA in situ) PMID:21963425; 2 more
- Hnf4a (hepatic nuclear factor 4, alpha): (TS23, RNA in situ)
- Zfp821 (zinc finger protein 821): (TS27, RNA in situ)
- Myc (Myc proto-oncogene, bHLH transcription factor): (TS23, RNA in situ)
- Tfap2b (transcription factor AP-2 beta): (TS27, RNA in situ); (TS23, RNA in situ)
- Gtf3a (general transcription factor III A): (TS27, RNA in situ)
- Cyp1b1 (cytochrome P450, family 1, subfamily b, polypeptide 1): (TS23, RNA in situ)
- Irx2 (Iroquois homeobox 2): (TS26, RNA in situ) PMID:17875669
- Gm3134 (predicted gene 3134): (TS23, RNA in situ)
- Ltbp1 (latent transforming growth factor beta binding protein 1): (TS23, RNA in situ)
- Irx3 (Iroquois related homeobox 3): (TS26, RNA in situ) PMID:17875669
- Emx2 (empty spiracles homeobox 2): (TS23, RNA in situ)
- Anapc11 (anaphase promoting complex subunit 11): (TS27, RNA in situ)
- Crip2 (cysteine rich protein 2): (TS27, RNA in situ)
- Osr2 (odd-skipped related 2): (TS27, RNA in situ); (TS23, RNA in situ)
- Zfp91 (zinc finger protein 91): (TS27, RNA in situ)
- Ccnd1 (cyclin D1): (TS23, RNA in situ)
- Rnf220 (ring finger protein 220): (TS27, RNA in situ)
- Pou3f3 (POU domain, class 3, transcription factor 3): (TS23, RNA in situ); (TS26, RNA in situ) PMID:17875669; 2 more
- Cited2 (Cbp/p300-interacting transactivator, with Glu/Asp-rich carboxy-terminal domain, 2): (TS27, RNA in situ)
- Hnf1b (HNF1 homeobox B): (TS23, immunohistochemistry) PMID:29449451; (TS27, RNA in situ); 1 more
- Greb1 (gene regulated by estrogen in breast cancer protein): (TS23, RNA in situ)
- Ccdc86 (coiled-coil domain containing 86): (TS23, RNA in situ)
- Wnt4 (WNT family member 4): (TS23, RNA in situ); (TS23, RNA in situ) PMID:18618131; 2 more
- Trim2 (tripartite motif-containing 2): (TS27, RNA in situ)
- Lef1 (lymphoid enhancer binding factor 1): (TS23, immunohistochemistry) PMID:29449451
- Gpr176 (G protein-coupled receptor 176): (TS23, RNA in situ)
- Bop1 (block of proliferation 1): (TS27, RNA in situ)
- Cdh6 (cadherin 6): (TS23, RNA in situ)
- Bach2 (BTB and CNC homology, basic leucine zipper transcription factor 2): (TS23, RNA in situ)
- Heyl (hairy/enhancer-of-split related with YRPW motif-like): (TS23, RNA in situ)
- Tes (testin LIM domain protein): (TS23, RNA in situ)
- Papss2 (3'-phosphoadenosine 5'-phosphosulfate synthase 2): (TS23, RNA in situ)
- Cdh4 (cadherin 4): (TS27, RNA in situ); (TS23, RNA in situ)
- Bach2os (BTB and CNC homology 2, opposite strand): (TS23, RNA in situ)
- Dkk1 (dickkopf WNT signaling pathway inhibitor 1): (TS23, RNA in situ)
- Pax8 (paired box 8): (TS23, RNA in situ); (TS23, immunohistochemistry) PMID:29449451
- Timm8b (translocase of inner mitochondrial membrane 8B): (TS27, RNA in situ)

Structure: medial segment of s-shaped body
Identifier: EMAPA:27762
Parent terms: part of s-shaped body
